Cleft palate (part 1 of 2)
Homo sapiens, Human Phenotype Ontology gene annotations

Cleft palate is a developmental defect of the palate resulting from a failure of fusion of the palatine processes and manifesting as a separation of the roof of the mouth (soft and hard palate).

Identifier: HP:0000175
Synonyms: Cleft hard and soft palate; Cleft of hard and soft palate; Cleft of palate; Cleft roof of mouth; Palatoschisis; Uranostaphyloschisis
Parent terms: is a Abnormal palate morphology; is a Orofacial cleft
Child terms with annotated genes: Cleft soft palate (62); Median cleft palate (28); Non-midline cleft palate (34); Cleft hard palate (73); Submucous cleft palate (90)

Genes with this phenotype in their diseases (571):
- ACBD5: retinal dystrophy with leukodystrophy (OMIM:618863, 1/1)
- ACBD6: neurodevelopmental disorder with progressive movement abnormalities (OMIM:620785, 1/45)
- ACTB: developmental malformations-deafness-dystonia syndrome (OMIM:607371, 2/2)
- ACTG2: Familial visceral myopathy (ORPHA:2604, occasional)
- AHDC1: AHDC1-related intellectual disability - obstructive sleep apnea - mild dysmorphism syndrome (OMIM:615829, 1/16)
- AHI1: Joubert syndrome with ocular anomaly (ORPHA:220493, occasional)
- ALX1: frontonasal dysplasia - severe microphthalmia - severe facial clefting syndrome (OMIM:613456); Frontonasal dysplasia-severe microphthalmia-severe facial clefting syndrome (ORPHA:306542, frequent)
- ALX3: Frontorhiny (ORPHA:391474, frequent)
- ALX4: Enlarged parietal foramina (ORPHA:60015, very rare)
- AMER1: Osteopathia striata-cranial sclerosis syndrome (ORPHA:2780, frequent); osteopathia striata with cranial sclerosis (OMIM:300373)
- AMOTL1: craniofaciocardiohepatic syndrome (OMIM:621192, 5/7)
- ANKRD11: KBG syndrome (ORPHA:2332, frequent)
- ANKRD17: Chopra-Amiel-Gordon syndrome (OMIM:619504, 1/34)
- ANOS1: Kallmann syndrome (ORPHA:478, occasional)
- AR: Non-syndromic posterior hypospadias (ORPHA:95706, occasional)
- ARCN1: short stature, rhizomelic, with microcephaly, micrognathia, and developmental delay (OMIM:617164, 1/4)
- ARHGAP29 (Rho GTPase activating protein 29): Cleft lip/palate (ORPHA:199306, frequent)
- ARHGAP31: Adams-Oliver syndrome 1 (OMIM:100300)
- ARHGEF38: Cleft lip/palate (ORPHA:199306, frequent)
- ARID1B: 6q25.2q25.3 microdeletion syndrome (ORPHA:251056, occasional); Coffin-Siris syndrome 1 (OMIM:135900, 4/9)
- ARID2: Coffin-Siris syndrome 6 (OMIM:617808, 1/6)
- ARNT2: Septo-optic dysplasia spectrum (ORPHA:3157, frequent)
- ARVCF: 22q11.2 deletion syndrome (ORPHA:567, very frequent)
- ARX: Early infantile developmental and epileptic encephalopathy (ORPHA:1934, very rare)
- ASCC3: intellectual developmental disorder, autosomal recessive 81 (OMIM:620700, 1/11)
- ASXL1: Bohring-Opitz syndrome (ORPHA:97297, occasional)
- ATN1: congenital hypotonia, epilepsy, developmental delay, and digital anomalies (OMIM:618494, 2/8)
- ATP6V1B2: Zimmermann-Laband syndrome (ORPHA:3473, occasional); DOORS syndrome (ORPHA:79500, occasional)
- ATR: Seckel syndrome 1 (OMIM:210600)
- B3GALNT2: Walker-Warburg syndrome (ORPHA:899, occasional)
- B3GALT6: spondyloepimetaphyseal dysplasia with joint laxity, type 1, with or without fractures (OMIM:271640, 10/15); Ehlers-Danlos syndrome, spondylodysplastic type, 2 (OMIM:615349, 3/14)
- B3GAT3: Larsen-like syndrome, B3GAT3 type (OMIM:245600)
- B3GLCT: Peters plus syndrome (OMIM:261540, 7/20); Peters plus syndrome (ORPHA:709, frequent)
- B4GALT7: Ehlers-Danlos syndrome, spondylodysplastic type, 1 (OMIM:130070, 4/31)
- B4GAT1: Walker-Warburg syndrome (ORPHA:899, occasional)
- B9D1: Meckel syndrome (ORPHA:564, frequent)
- B9D2: Meckel syndrome, type 10 (OMIM:614175); Meckel syndrome (ORPHA:564, frequent)
- BCOR: Oculofaciocardiodental syndrome (ORPHA:2712, frequent)
- BCR: Distal 22q11.2 microdeletion syndrome (ORPHA:261330, occasional)
- BMP4: Cleft lip/palate (ORPHA:199306, frequent); Stickler syndrome type 2 (ORPHA:90654, frequent); orofacial cleft 11 (OMIM:600625); 1 more
- BMPER: diaphanospondylodysostosis (OMIM:608022); Diaphanospondylodysostosis (ORPHA:66637, occasional)
- BPNT2: chondrodysplasia with joint dislocations, gPAPP type (OMIM:614078, 4/4)
- BRAF (B-Raf proto-oncogene, serine/threonine kinase): Noonan syndrome 1 (OMIM:163950, 1/18)
- BRCA1: Fanconi anemia (ORPHA:84, occasional)
- BRCA2: Fanconi anemia (ORPHA:84, occasional)
- BRD4: Cornelia de Lange syndrome (ORPHA:199, occasional)
- BRIP1: Fanconi anemia (ORPHA:84, occasional)
- BRPF1: Distal deletion 3p syndrome (ORPHA:1620, frequent)
- BUB1 (BUB1 mitotic checkpoint serine/threonine kinase): Mosaic variegated aneuploidy syndrome (ORPHA:1052, occasional)
- BUB1B: Mosaic variegated aneuploidy syndrome (ORPHA:1052, occasional); mosaic variegated aneuploidy syndrome 1 (OMIM:257300)
- BUB3: Mosaic variegated aneuploidy syndrome (ORPHA:1052, occasional)
- C2CD3: Orofaciodigital syndrome type 14 (ORPHA:434179, frequent); orofaciodigital syndrome type 14 (OMIM:615948, 1/2)
- CACNA1E (calcium voltage-gated channel subunit alpha1 E): Early infantile developmental and epileptic encephalopathy (ORPHA:1934, very rare)
- CASK: Early infantile developmental and epileptic encephalopathy (ORPHA:1934, very rare)
- CC2D2A: Meckel syndrome (ORPHA:564, frequent); Meckel syndrome 6 (OMIM:612284, 2/4)
- CCDC141: Kallmann syndrome (ORPHA:478, occasional)
- CCDC22: 3C syndrome (ORPHA:7, frequent)
- CCDC32 (coiled-coil domain containing 32): cardiofacioneurodevelopmental syndrome (OMIM:619123, 2/2)
- CCN2: kyphomelic dysplasia (OMIM:211350)
- CD96: C syndrome (ORPHA:1308, occasional)
- CDC45: Meier-Gorlin syndrome 7 (OMIM:617063, 2/15); Ear-patella-short stature syndrome (ORPHA:2554, occasional)
- CDC6: Ear-patella-short stature syndrome (ORPHA:2554, occasional)
- CDH1: Cleft lip/palate (ORPHA:199306, frequent); CDH1-related diffuse gastric and lobular breast cancer syndrome (OMIM:137215, occasional)
- CDH11: Teebi hypertelorism syndrome 2 (OMIM:619736, 1/19)
- CDKL5: Early infantile developmental and epileptic encephalopathy (ORPHA:1934, very rare)
- CDKN1C: Silver-Russell syndrome due to a point mutation (ORPHA:397590, frequent)
- CDON: Midline interhemispheric variant of holoprosencephaly (ORPHA:93926, frequent); Lobar holoprosencephaly (ORPHA:93924, frequent); Alobar holoprosencephaly (ORPHA:93925, frequent); 3 more
- CDT1 (chromatin licensing and DNA replication factor 1): Ear-patella-short stature syndrome (ORPHA:2554, occasional)
- CENPF: Stromme syndrome (OMIM:243605)
- CEP120: Joubert syndrome with ocular anomaly (ORPHA:220493, occasional); short-rib thoracic dysplasia 13 with or without polydactyly (OMIM:616300)
- CEP152: Seckel syndrome 5 (OMIM:613823, 1/8)
- CEP290: Meckel syndrome (ORPHA:564, frequent); Joubert syndrome 5 (OMIM:610188, 1/9); Meckel syndrome 4 (OMIM:611134, occasional)
- CEP41 (centrosomal protein 41): Joubert syndrome with ocular anomaly (ORPHA:220493, occasional)
- CEP57: Mosaic variegated aneuploidy syndrome (ORPHA:1052, occasional)
- CHD7 (chromodomain helicase DNA binding protein 7): CHARGE syndrome (ORPHA:138, occasional); CHARGE syndrome (OMIM:214800, 1/3); hypogonadotropic hypogonadism 5 with or without anosmia (OMIM:612370); 2 more
- CHN1: Duane retraction syndrome (ORPHA:233, occasional)
- CHRNA1: lethal multiple pterygium syndrome (OMIM:253290)
- CHRND: lethal multiple pterygium syndrome (OMIM:253290)
- CHRNG: Autosomal recessive multiple pterygium syndrome (ORPHA:2990, occasional); autosomal recessive multiple pterygium syndrome (OMIM:265000, 1/10); lethal multiple pterygium syndrome (OMIM:253290)
- CHST14: Musculocontractural Ehlers-Danlos syndrome (ORPHA:2953, occasional); Ehlers-Danlos syndrome, musculocontractural type 1 (OMIM:601776)
- CHST3: Larsen-like syndrome, B3GAT3 type (OMIM:245600)
- CHSY1: temtamy preaxial brachydactyly syndrome (OMIM:605282, occasional)
- COBLL1: Cleft lip/palate (ORPHA:199306, frequent)
- COG1: COG1-congenital disorder of glycosylation (OMIM:611209, 1/2)
- COL11A1: Stickler syndrome type 2 (ORPHA:90654, frequent); Autosomal dominant myopia-midfacial retrusion-sensorineural hearing loss-rhizomelic dysplasia syndrome (ORPHA:440354, very frequent); Marshall syndrome (ORPHA:560, frequent); 4 more
- COL11A2: Autosomal recessive otospondylomegaepiphyseal dysplasia (ORPHA:1427, frequent); otospondylomegaepiphyseal dysplasia, autosomal dominant (OMIM:184840); Autosomal dominant otospondylomegaepiphyseal dysplasia (ORPHA:166100, very frequent); 1 more
- COL1A1 (collagen type I alpha 1 chain): Arthrochalasia Ehlers-Danlos syndrome (ORPHA:1899, occasional)
- COL1A2: Arthrochalasia Ehlers-Danlos syndrome (ORPHA:1899, occasional)
- COL2A1: Stickler syndrome type 1 (ORPHA:90653, frequent); Spondyloperipheral dysplasia-short ulna syndrome (ORPHA:1856, frequent); achondrogenesis type II (OMIM:200610); 8 more
- COL4A1: Walker-Warburg syndrome (ORPHA:899, occasional)
- COL9A1: Autosomal recessive Stickler syndrome (ORPHA:250984, very rare)
- COL9A2: Autosomal recessive Stickler syndrome (ORPHA:250984, very rare)
- COL9A3: Autosomal recessive Stickler syndrome (ORPHA:250984, very rare)
- COLEC10: 3MC syndrome 3 (OMIM:248340, 3/7)
- COLEC11: 3MC syndrome 2 (OMIM:265050, 4/10)
- COMT: 22q11.2 deletion syndrome (ORPHA:567, very frequent)
- COX7B: linear skin defects with multiple congenital anomalies 1 (OMIM:309801, 1/8)
- CPLANE1: orofaciodigital syndrome type 6 (OMIM:277170); Orofaciodigital syndrome type 6 (ORPHA:2754, frequent)
- CPLX1: Wolf-Hirschhorn syndrome (OMIM:194190); Wolf-Hirschhorn syndrome (ORPHA:280, occasional); developmental and epileptic encephalopathy, 63 (OMIM:617976, 1/3)
- CREBBP: Menke-Hennekam syndrome 1 (OMIM:618332, 2/24); Rubinstein-Taybi syndrome due to CREBBP mutations (OMIM:180849, 1/1); Menke-Hennekam syndrome (ORPHA:592574, occasional)
- CRELD1: Jeffries-Lakhani neurodevelopmental syndrome (OMIM:620771, 3/18)
- CRIPTO: Midline interhemispheric variant of holoprosencephaly (ORPHA:93926, frequent); Lobar holoprosencephaly (ORPHA:93924, frequent); Alobar holoprosencephaly (ORPHA:93925, frequent); 2 more
- CRKL (CRK like proto-oncogene, adaptor protein): Distal 22q11.2 microdeletion syndrome (ORPHA:261330, occasional)
- CRPPA (CDP-L-ribitol pyrophosphorylase A): Walker-Warburg syndrome (ORPHA:899, occasional)
- CSPP1: Meckel syndrome (ORPHA:564, frequent)
- CTBP1: Wolf-Hirschhorn syndrome (OMIM:194190); Wolf-Hirschhorn syndrome (ORPHA:280, occasional)
- CTCF: CTCF-related neurodevelopmental disorder (ORPHA:363611, occasional); CTCF-related neurodevelopmental disorder (OMIM:615502, 1/4)
- CTNNB1: Osteopathia striata-cranial sclerosis syndrome (ORPHA:2780, frequent)
- CYP26C1: Focal facial dermal dysplasia type IV (ORPHA:398189, frequent)
- DAG1: Walker-Warburg syndrome (ORPHA:899, occasional)
- DCC: Kallmann syndrome (ORPHA:478, occasional)
- DDX3X: intellectual disability, X-linked 102 (OMIM:300958, 3/38); Toriello-Carey syndrome (ORPHA:3338, frequent)
- DDX59: orofaciodigital syndrome V (OMIM:174300, 3/9)
- DEF6: immunodeficiency 87 and autoimmunity (OMIM:619573, 1/3)
- DGCR2 (DiGeorge syndrome critical region gene 2): velocardiofacial syndrome (OMIM:192430, 7/38)
- DGCR6: velocardiofacial syndrome (OMIM:192430, 7/38)
- DGCR8: velocardiofacial syndrome (OMIM:192430, 7/38)
- DHCR24: desmosterolosis (OMIM:602398, 4/10); Desmosterolosis (ORPHA:35107, very frequent)
- DHCR7: Smith-Lemli-Opitz syndrome (ORPHA:818, frequent); Smith-Lemli-Opitz syndrome (OMIM:270400, 3/5)
- DHODH: postaxial acrofacial dysostosis (OMIM:263750); Postaxial acrofacial dysostosis (ORPHA:246, frequent)
- DISP1: Midline interhemispheric variant of holoprosencephaly (ORPHA:93926, frequent); Lobar holoprosencephaly (ORPHA:93924, frequent); Alobar holoprosencephaly (ORPHA:93925, frequent); 2 more
- DLG1: Cleft lip/palate (ORPHA:199306, frequent)
- DLG5 (discs large MAGUK scaffold protein 5): Yuksel-Vogel-Bauer syndrome (OMIM:620703, 2/2)
- DLK1: Temple syndrome due to maternal uniparental disomy of chromosome 14 (ORPHA:96184, occasional)
- DLL1: Midline interhemispheric variant of holoprosencephaly (ORPHA:93926, frequent); Lobar holoprosencephaly (ORPHA:93924, frequent); Alobar holoprosencephaly (ORPHA:93925, frequent); 2 more
- DLL3 (delta like canonical Notch ligand 3): Autosomal recessive spondylocostal dysostosis (ORPHA:2311, occasional)
- DLX4: Cleft lip/palate (ORPHA:199306, frequent)
- DLX5: split hand-foot malformation 1 (OMIM:183600, frequent)
- DMRT2: spondylocostal dysostosis 7 (OMIM:621523, 1/1)
- DMXL2: Early infantile developmental and epileptic encephalopathy (ORPHA:1934, very rare)
- DOK7: Fetal akinesia deformation sequence (ORPHA:994, frequent)
- DONSON: microcephaly-micromelia syndrome (OMIM:251230)
- DPH1: Craniofacial dysplasia-short stature-ectodermal anomalies-intellectual disability syndrome (ORPHA:459061, occasional)
- DPH2: Craniofacial dysplasia-short stature-ectodermal anomalies-intellectual disability syndrome (ORPHA:459061, occasional)
- DPYSL5: 3C syndrome (ORPHA:7, frequent)
- DSE: Musculocontractural Ehlers-Danlos syndrome (ORPHA:2953, occasional)
- DSP: Lethal acantholytic erosive disorder (ORPHA:158687, occasional)
- DUSP6: Kallmann syndrome (ORPHA:478, occasional); Normosmic congenital hypogonadotropic hypogonadism (ORPHA:432, occasional)
- DVL1: autosomal dominant Robinow syndrome 2 (OMIM:616331, 3/6)
- DVL3: autosomal dominant Robinow syndrome 3 (OMIM:616894, 3/4)
- DYNC2H1: asphyxiating thoracic dystrophy 3 (OMIM:613091, occasional)
- EARS2: leukoencephalopathy-thalamus and brainstem anomalies-high lactate syndrome (OMIM:614924, occasional)
- EBF3: Distal deletion 10q syndrome (ORPHA:96148, occasional)
- EBP: MEND syndrome (ORPHA:401973, occasional)
- ECEL1: distal arthrogryposis type 5D (OMIM:615065, occasional)
- EDEM3 (ER degradation enhancing alpha-mannosidase like protein 3): congenital disorder of glycosylation, type 2v (OMIM:619493, 1/12)
- EDN1: Auriculocondylar syndrome (ORPHA:137888, frequent)
- EDNRA: mandibulofacial dysostosis with alopecia (OMIM:616367, 3/4)
- EFNB1: craniofrontonasal syndrome (OMIM:304110)
- EFTUD2: Mandibulofacial dysostosis-microcephaly syndrome (ORPHA:79113, very frequent); mandibulofacial dysostosis-microcephaly syndrome (OMIM:610536)
- EIF2S3: MEHMO syndrome (OMIM:300148)
- EIF4A3: Richieri Costa-Pereira syndrome (OMIM:268305, 19/24)
- EIF5A (eukaryotic translation initiation factor 5A): Faundes-Banka syndrome (OMIM:619376, 1/7)
- EMX2: Kallmann syndrome (ORPHA:478, occasional); Normosmic congenital hypogonadotropic hypogonadism (ORPHA:432, occasional)
- EP300: Rubinstein-Taybi syndrome due to CREBBP mutations (OMIM:180849, 1/1)
- EPG5: Vici syndrome (OMIM:242840)
- ERCC4: Fanconi anemia (ORPHA:84, occasional)
- ERCC5 (ERCC excision repair 5, endonuclease): cerebrooculofacioskeletal syndrome 3 (OMIM:616570, occasional)
- ESCO2: Roberts syndrome (ORPHA:3103, frequent); Roberts-SC phocomelia syndrome (OMIM:268300, 1/7)
- ESS2: velocardiofacial syndrome (OMIM:192430, 7/38)
- EYA1 (EYA transcriptional coactivator and phosphatase 1): BOR syndrome (ORPHA:107, occasional); branchiootorenal syndrome 1 (OMIM:113650); Branchiootic syndrome (ORPHA:52429, occasional)
- FAAP100: Fanconi anemia complementation group X (OMIM:621258, 1/3); Fanconi anemia (ORPHA:84, occasional)
- FAM149B1: Orofaciodigital syndrome type 6 (ORPHA:2754, frequent)
- FAM20C: lethal osteosclerotic bone dysplasia (OMIM:259775)
- FAM50A: Armfield syndrome (OMIM:300261, occasional)
- FANCA: Fanconi anemia (ORPHA:84, occasional)
- FANCB: Fanconi anemia (ORPHA:84, occasional)
- FANCC: Fanconi anemia (ORPHA:84, occasional)
- FANCD2: Fanconi anemia (ORPHA:84, occasional)
- FANCE: Fanconi anemia (ORPHA:84, occasional)
- FANCF: Fanconi anemia (ORPHA:84, occasional)
- FANCG: Fanconi anemia (ORPHA:84, occasional)
- FANCI: Fanconi anemia (ORPHA:84, occasional)
- FANCL: Fanconi anemia (ORPHA:84, occasional); Fanconi anemia complementation group L (OMIM:614083, 1/3)
- FANCM: Fanconi anemia (ORPHA:84, occasional)
- FBXO11: intellectual developmental disorder with dysmorphic facies and behavioral abnormalities (OMIM:618089, 1/20)
- FEZF1: Kallmann syndrome (ORPHA:478, occasional)
- FGD1: Aarskog-Scott syndrome, X-linked (OMIM:305400); Aarskog-Scott syndrome (ORPHA:915, occasional)
- FGF17: Kallmann syndrome (ORPHA:478, occasional); Normosmic congenital hypogonadotropic hypogonadism (ORPHA:432, occasional)
- FGF20: Renal agenesis, bilateral (ORPHA:1848, occasional)
- FGF8: Midline interhemispheric variant of holoprosencephaly (ORPHA:93926, frequent); Lobar holoprosencephaly (ORPHA:93924, frequent); Alobar holoprosencephaly (ORPHA:93925, frequent); 4 more
- FGF9: multiple synostoses syndrome 3 (OMIM:612961)
- FGFR1: Lobar holoprosencephaly (ORPHA:93924, frequent); hypogonadotropic hypogonadism 2 with or without anosmia (OMIM:147950, 1/8); Septo-optic dysplasia spectrum (ORPHA:3157, frequent); 6 more
- FGFR2: Saethre-Chotzen syndrome (ORPHA:794, occasional); Apert syndrome (ORPHA:87, occasional); Pfeiffer syndrome type 3 (ORPHA:93260, occasional); 4 more
- FGFR3: Saethre-Chotzen syndrome (ORPHA:794, occasional)
- FGFRL1: Wolf-Hirschhorn syndrome (OMIM:194190)
- FILIP1: neuromuscular disorder, congenital, with dysmorphic facies (OMIM:620775, 1/5)
- FKRP: muscular dystrophy-dystroglycanopathy (congenital with brain and eye anomalies), type A1 (OMIM:236670); Walker-Warburg syndrome (ORPHA:899, occasional)
- FKTN: muscular dystrophy-dystroglycanopathy (congenital with brain and eye anomalies), type A1 (OMIM:236670); Walker-Warburg syndrome (ORPHA:899, occasional)
- FLNA: Otopalatodigital syndrome type 1 (ORPHA:90650, very frequent); Otopalatodigital syndrome type 2 (ORPHA:90652, very frequent); Frontometaphyseal dysplasia (ORPHA:1826, occasional); 4 more
- FLNB: Larsen syndrome (ORPHA:503, occasional); spondylocarpotarsal synostosis syndrome (OMIM:272460); Spondylocarpotarsal synostosis (ORPHA:3275, occasional); 4 more
- FLRT3: Kallmann syndrome (ORPHA:478, occasional)
- FLVCR1: neurodevelopmental disorder with microcephaly, absent speech, and hypotonia (OMIM:621060, 1/1)
- FLVCR2: proliferative vasculopathy and hydranencephaly-hydrocephaly syndrome (OMIM:225790, 1/7)
- FOXC2: Lymphedema-distichiasis syndrome (ORPHA:33001, occasional); lymphedema-distichiasis syndrome (OMIM:153400, 5/39)
- FOXE1: Bamforth-Lazarus syndrome (OMIM:241850, 7/7); Bamforth-Lazarus syndrome (ORPHA:1226, very frequent)
- FOXF1: alveolar capillary dysplasia with misalignment of pulmonary veins (OMIM:265380, 1/37)
- FOXH1: Midline interhemispheric variant of holoprosencephaly (ORPHA:93926, frequent); Lobar holoprosencephaly (ORPHA:93924, frequent); Alobar holoprosencephaly (ORPHA:93925, frequent); 2 more
- FRAS1 (Fraser extracellular matrix complex subunit 1): Fraser syndrome 1 (OMIM:219000, 1/2)
- FTO: lethal polymalformative syndrome, Boissel type (OMIM:612938, 3/6)
- FZD2: autosomal dominant omodysplasia (OMIM:164745, 1/2)
- G6PC3 (glucose-6-phosphatase catalytic subunit 3): autosomal recessive severe congenital neutropenia due to G6PC3 deficiency (OMIM:612541, 1/12)
- GABRA3: epilepsy, X-linked 2, with or without impaired intellectual development and dysmorphic features (OMIM:301091, 3/15)
- GAD1: developmental and epileptic encephalopathy 89 (OMIM:619124, 7/11)
- GAS1: Midline interhemispheric variant of holoprosencephaly (ORPHA:93926, frequent); Lobar holoprosencephaly (ORPHA:93924, frequent); Alobar holoprosencephaly (ORPHA:93925, frequent); 2 more
- GATA3: Hypoparathyroidism-sensorineural deafness-renal disease syndrome (ORPHA:2237, very rare)
- GDF3: Isolated Klippel-Feil syndrome (ORPHA:2345, occasional)
- GDF6: Isolated Klippel-Feil syndrome (ORPHA:2345, occasional); Klippel-Feil syndrome 1, autosomal dominant (OMIM:118100, occasional)
- GFRA1: Renal agenesis, bilateral (ORPHA:1848, occasional)
- GJA1: Oculodentodigital dysplasia (ORPHA:2710, very frequent); oculodentodigital dysplasia (OMIM:164200)
- GJB2: Keratoderma hereditarium mutilans (ORPHA:494, occasional)
- GLDN: Fetal akinesia deformation sequence (ORPHA:994, frequent)
- GLI2: Midline interhemispheric variant of holoprosencephaly (ORPHA:93926, frequent); Lobar holoprosencephaly (ORPHA:93924, frequent); Alobar holoprosencephaly (ORPHA:93925, frequent); 4 more
- GLI3: Pallister-Hall syndrome (ORPHA:672, occasional); Pallister-Hall syndrome (OMIM:146510, 3/21); Isolated tibial hemimelia (ORPHA:93322, very rare)
- GMNN: Ear-patella-short stature syndrome (ORPHA:2554, occasional); Meier-Gorlin syndrome 6 (OMIM:616835)
- GMPPB: muscular dystrophy-dystroglycanopathy (congenital with brain and eye anomalies), type A14 (OMIM:615350, 1/8)
- GNAI3: Auriculocondylar syndrome (ORPHA:137888, frequent); auriculocondylar syndrome 1 (OMIM:602483)
- GNAO1: Early infantile developmental and epileptic encephalopathy (ORPHA:1934, very rare)
- GNB1: intellectual developmental disorder, autosomal dominant 42 (OMIM:616973, 2/13); Global developmental delay-neuro-ophthalmological abnormalities-seizures-intellectual disability syndrome (ORPHA:488613, occasional)
- GNRH1: Normosmic congenital hypogonadotropic hypogonadism (ORPHA:432, occasional)
- GNRHR: Normosmic congenital hypogonadotropic hypogonadism (ORPHA:432, occasional)
- GP1BB: 22q11.2 deletion syndrome (ORPHA:567, very frequent)
- GPC3: Simpson-Golabi-Behmel syndrome (ORPHA:373, frequent); Simpson-Golabi-Behmel syndrome type 1 (OMIM:312870, 1/1)
- GPC4: Simpson-Golabi-Behmel syndrome (ORPHA:373, frequent)
- GREB1L: Renal agenesis, bilateral (ORPHA:1848, occasional)
- GRHL3: van der Woude syndrome 2 (OMIM:606713, 22/27); Van der Woude syndrome (ORPHA:888, frequent)
- GRIN1 (glutamate ionotropic receptor NMDA type subunit 1): Early infantile developmental and epileptic encephalopathy (ORPHA:1934, very rare)
- GRM7: Early infantile developmental and epileptic encephalopathy (ORPHA:1934, very rare)
- GTF3C3: neurodevelopmental disorder with dysmorphic facies, brain anomalies, and seizures (OMIM:621201, 2/12)
- H4C5: Tessadori-Van Haaften neurodevelopmental syndrome 3 (OMIM:619950, 1/17)
- HCCS: linear skin defects with multiple congenital anomalies 1 (OMIM:309801, 1/8)
- HDAC8: Cornelia de Lange syndrome (ORPHA:199, occasional); Cornelia de Lange syndrome 5 (OMIM:300882)
- HDAC9: auriculocondylar syndrome 4 (OMIM:620457, 1/10)
- HES7: Autosomal recessive spondylocostal dysostosis (ORPHA:2311, occasional)
- HESX1: Septo-optic dysplasia spectrum (ORPHA:3157, frequent); Kallmann syndrome (ORPHA:478, occasional)
- HIRA: 22q11.2 deletion syndrome (ORPHA:567, very frequent)
- HMGA2: Silver-Russell syndrome due to a point mutation (ORPHA:397590, frequent)
- HNRNPK: Au-Kline syndrome (OMIM:616580); Neurodevelopmental disorder-craniofacial dysmorphism-cardiac defect-skeletal anomalies syndrome due to a point mutation (ORPHA:453504, occasional); Neurodevelopmental disorder-craniofacial dysmorphism-cardiac defect-skeletal anomalies syndrome due to 9q21.3 microdeletion (ORPHA:352665, occasional)
- HOXA2: bilateral microtia-deafness-cleft palate syndrome (OMIM:612290, 3/6)
- HOXD13: VACTERL/VATER association (ORPHA:887, occasional)
- HS6ST1: Kallmann syndrome (ORPHA:478, occasional); Normosmic congenital hypogonadotropic hypogonadism (ORPHA:432, occasional); hypogonadotropic hypogonadism 15 with or without anosmia (OMIM:614880, 1/7)
- HSPG2: Dyssegmental dysplasia, Silverman-Handmaker type (ORPHA:1865, occasional); Schwartz-Jampel syndrome (ORPHA:800, occasional)
- HYLS1: hydrolethalus syndrome 1 (OMIM:236680); Hydrolethalus (ORPHA:2189, frequent)
- IGBP1: Corpus callosum agenesis-intellectual disability-coloboma-micrognathia syndrome (ORPHA:52055, frequent)
- IGF2: Silver-Russell syndrome due to a point mutation (ORPHA:397590, frequent)
- IKBKG: Incontinentia pigmenti (ORPHA:464, occasional)
- IKZF2: ICHAD syndrome (OMIM:621234, 2/2)
- IL17RD: Kallmann syndrome (ORPHA:478, occasional)
- INPP5E: Joubert syndrome with ocular anomaly (ORPHA:220493, occasional)
- INPPL1: Schneckenbecken dysplasia (ORPHA:3144, occasional)
- INTS1: neurodevelopmental disorder with cataracts, poor growth, and dysmorphic facies (OMIM:618571, 1/3)
- INTU: short-rib thoracic dysplasia 20 with polydactyly (OMIM:617925)
- IPO8: Loeys-Dietz syndrome (ORPHA:60030, frequent)
- IRF6: Cleft lip/palate (ORPHA:199306, frequent); autosomal dominant popliteal pterygium syndrome (OMIM:119500, 6/6); van der Woude syndrome 1 (OMIM:119300, 14/24); 3 more
- ITGA8: Renal agenesis, bilateral (ORPHA:1848, occasional)
- JARID2: developmental delay with variable intellectual disability and dysmorphic facies (OMIM:620098, 1/16)
- JMJD1C: 22q11.2 deletion syndrome (ORPHA:567, very frequent)
- JPH1: congenital myopathy 25 (OMIM:620964, 2/2)
- JUP (junction plakoglobin): Lethal acantholytic erosive disorder (ORPHA:158687, occasional)
- KANSL1: Koolen-de Vries syndrome (OMIM:610443, 2/22)
- KAT6A: KAT6-related intellectual disability-craniofacial anomalies-cardiac defects syndrome (ORPHA:457193, occasional); autosomal dominant intellectual disability-craniofacial anomalies-cardiac defects syndrome (OMIM:616268, 1/4)
- KAT6B: blepharophimosis - intellectual disability syndrome, SBBYS type (OMIM:603736, 6/19)
- KATNIP: Joubert syndrome 26 (OMIM:616784, 1/3)
- KCNA1: Early infantile developmental and epileptic encephalopathy (ORPHA:1934, very rare)
- KCNH1: Zimmermann-Laband syndrome (ORPHA:3473, occasional)
- KCNJ2: Andersen-Tawil syndrome (OMIM:170390)
- KCNK3: developmental delay with sleep apnea (OMIM:621402, 1/1)
- KCNN3: Zimmermann-Laband syndrome (ORPHA:3473, occasional)
- KDF1: ectodermal dysplasia 12, hypohidrotic/hair/tooth/nail type (OMIM:617337, 1/6)
- KDM6A: Kabuki syndrome 1 (OMIM:147920, 40/69); Kabuki syndrome (ORPHA:2322, frequent); Kabuki syndrome 2 (OMIM:300867, 1/3)
- KDM6B: neurodevelopmental disorder with coarse facies and mild distal skeletal abnormalities (OMIM:618505, 2/56)
- KIAA0586 (KIAA0586): short-rib thoracic dysplasia 14 with polydactyly (OMIM:616546)
- KIAA0753: Orofaciodigital syndrome type 6 (ORPHA:2754, frequent)
- KIF15 (kinesin family member 15): braddock-carey syndrome 2 (OMIM:619981, 1/1)
- KIF21A: Fetal akinesia deformation sequence (ORPHA:994, frequent)
- KIF7: hydrolethalus syndrome 2 (OMIM:614120, 2/4); Orofaciodigital syndrome type 6 (ORPHA:2754, frequent); Hydrolethalus (ORPHA:2189, frequent); 1 more
- KIFBP: Goldberg-Shprintzen megacolon syndrome (ORPHA:66629, very frequent)
- KISS1: Normosmic congenital hypogonadotropic hypogonadism (ORPHA:432, occasional)
- KISS1R (KISS1 receptor): Normosmic congenital hypogonadotropic hypogonadism (ORPHA:432, occasional)
- KLHL41: nemaline myopathy 9 (OMIM:615731, 1/5)
- KMT2D: Kabuki syndrome 1 (OMIM:147920, 40/69); Kabuki syndrome (ORPHA:2322, frequent)
- LARGE1 (LARGE xylosyl- and glucuronyltransferase 1): muscular dystrophy-dystroglycanopathy (congenital with brain and eye anomalies), type A1 (OMIM:236670); Walker-Warburg syndrome (ORPHA:899, occasional)
- LARS2: Perrault syndrome 4 (OMIM:615300, 1/17)
- LEMD3: Isolated osteopoikilosis (ORPHA:166119, very rare)
- LETM1: Wolf-Hirschhorn syndrome (OMIM:194190); Wolf-Hirschhorn syndrome (ORPHA:280, occasional)
- LFNG: Autosomal recessive spondylocostal dysostosis (ORPHA:2311, occasional)
- LGI1: Early infantile developmental and epileptic encephalopathy (ORPHA:1934, very rare)
- LMBRD1: Methylmalonic acidemia with homocystinuria type cblF (ORPHA:79284, occasional)
- LMX1B: nail-patella syndrome (OMIM:161200)
- LOXL3: Autosomal recessive Stickler syndrome (ORPHA:250984, very rare)
- LRRC32: cleft palate, proliferative retinopathy, and developmental delay (OMIM:619074, 3/3)
- LRRC7: autosomal dominant intellectual developmental disorder 77 (OMIM:621415, 2/3)
- MAD2L2: Fanconi anemia (ORPHA:84, occasional)
- MAF: Aymé-Gripp syndrome (ORPHA:1272, frequent)
- MAFB: Duane retraction syndrome (ORPHA:233, occasional)
- MAGEL2 (MAGE family member L2): Fetal akinesia deformation sequence (ORPHA:994, frequent)
- MAMLD1: Non-syndromic posterior hypospadias (ORPHA:95706, occasional)
- MAN2B2: Congenital disorder of glycosylation, type 1EE (OMIM:621140, 1/2)
- MAP2K1: Noonan syndrome 1 (OMIM:163950, 1/18)
- MAP3K7: Frontometaphyseal dysplasia (ORPHA:1826, occasional); frontometaphyseal dysplasia 2 (OMIM:617137, 5/17)
- MAPK1: Distal 22q11.2 microdeletion syndrome (ORPHA:261330, occasional)
- MAPRE2: skin creases, congenital symmetric circumferential, 2 (OMIM:616734, 3/4); Multiple benign circumferential skin creases on limbs (ORPHA:2505, frequent)
- MASP1: 3MC syndrome 1 (OMIM:257920, 4/6)
- MAU2: Cornelia de Lange syndrome (ORPHA:199, occasional)
- MBTPS2: IFAP syndrome 1, with or without BRESHECK syndrome (OMIM:308205, 1/13); BRESEK syndrome (ORPHA:85284, frequent)
- MCTP2: Distal deletion 15q syndrome (ORPHA:1596, frequent)
- MECOM: radioulnar synostosis with amegakaryocytic thrombocytopenia 2 (OMIM:616738, 1/3)
- MED12: FG syndrome 1 (OMIM:305450)
- MED16: Guillouet-Gordon syndrome (OMIM:621220, 6/18)
- MED25: Basel-Vanagaite-Smirin-Yosef syndrome (ORPHA:464738, occasional); congenital cataract-microcephaly-nevus flammeus simplex-severe intellectual disability syndrome (OMIM:616449, 2/6)
- MEG3: Temple syndrome due to maternal uniparental disomy of chromosome 14 (ORPHA:96184, occasional)
- MEGF10: MEGF10-related myopathy (OMIM:614399, 1/7); congenital myopathy 10B (OMIM:620249, 2/4)
- MEIS2: Cleft palate-congenital heart defect-intellectual disability syndrome due to 15q14 microdeletion (ORPHA:261190, very frequent); cardiac malformation, cleft lip/palate, microcephaly, and digital anomalies (OMIM:600987, 1/1)
- MEOX1: Isolated Klippel-Feil syndrome (ORPHA:2345, occasional); Klippel-Feil syndrome 2, autosomal recessive (OMIM:214300)
- MESP2: Autosomal recessive spondylocostal dysostosis (ORPHA:2311, occasional)
- MID1: Opitz GBBB syndrome (ORPHA:2745, frequent); X-linked Opitz G/BBB syndrome (OMIM:300000, 1/7)
- MKKS: McKusick-Kaufman syndrome (ORPHA:2473, occasional)
- MKS1: Joubert syndrome with ocular anomaly (ORPHA:220493, occasional); Meckel syndrome (ORPHA:564, frequent)
- MSX1: Cleft lip/palate (ORPHA:199306, frequent); orofacial cleft 5 (OMIM:608874)
- MSX2: parietal foramina 1 (OMIM:168500); Enlarged parietal foramina (ORPHA:60015, very rare)
